Organism: Homo sapiens
Source: miEAA, GO Annotations indirect mature

microRNAs (128):
hsa-let-7a-5p, hsa-miR-122-5p, hsa-miR-124-3p, hsa-miR-1250-3p, hsa-miR-125b-5p, hsa-miR-1262, hsa-miR-128-3p, hsa-miR-1293, hsa-miR-153-5p, hsa-miR-15a-5p, hsa-miR-15b-5p, hsa-miR-16-5p, hsa-miR-17-5p, hsa-miR-1914-5p, hsa-miR-195-5p, hsa-miR-1976, hsa-miR-214-5p, hsa-miR-2681-5p, hsa-miR-27a-3p, hsa-miR-27b-3p, hsa-miR-2861, hsa-miR-3144-5p, hsa-miR-3165, hsa-miR-3180-5p, hsa-miR-3191-3p,
hsa-miR-3195, hsa-miR-320a-3p, hsa-miR-328-5p, hsa-miR-342-3p, hsa-miR-342-5p, hsa-miR-363-5p, hsa-miR-3679-3p, hsa-miR-3692-3p, hsa-miR-3940-3p, hsa-miR-423-3p, hsa-miR-4258, hsa-miR-4279, hsa-miR-4438, hsa-miR-4446-5p, hsa-miR-4447, hsa-miR-4472, hsa-miR-4483, hsa-miR-4651, hsa-miR-4652-5p, hsa-miR-4659a-3p, hsa-miR-4659b-3p, hsa-miR-4664-5p, hsa-miR-4667-3p, hsa-miR-4691-5p, hsa-miR-4701-3p,
hsa-miR-4722-3p, hsa-miR-4724-3p, hsa-miR-4731-5p, hsa-miR-4734, hsa-miR-4766-5p, hsa-miR-4769-3p, hsa-miR-486-3p, hsa-miR-488-5p, hsa-miR-5008-3p, hsa-miR-504-3p, hsa-miR-506-3p, hsa-miR-520a-5p, hsa-miR-525-5p, hsa-miR-541-3p, hsa-miR-548ac, hsa-miR-548ae-3p, hsa-miR-548ah-3p, hsa-miR-548aj-3p, hsa-miR-548am-3p, hsa-miR-548aq-3p, hsa-miR-548bb-3p, hsa-miR-548d-3p, hsa-miR-548h-3p, hsa-miR-548j-3p, hsa-miR-548x-3p,
hsa-miR-548z, hsa-miR-5580-5p, hsa-miR-574-3p, hsa-miR-580-3p, hsa-miR-596, hsa-miR-608, hsa-miR-615-3p, hsa-miR-615-5p, hsa-miR-654-5p, hsa-miR-660-3p, hsa-miR-6727-3p, hsa-miR-6735-3p, hsa-miR-6736-5p, hsa-miR-6737-3p, hsa-miR-6737-5p, hsa-miR-6741-5p, hsa-miR-6742-5p, hsa-miR-6745, hsa-miR-6747-3p, hsa-miR-6747-5p, hsa-miR-6748-3p, hsa-miR-6749-5p, hsa-miR-6752-5p, hsa-miR-6756-5p, hsa-miR-6766-5p,
hsa-miR-6769a-5p, hsa-miR-6769b-5p, hsa-miR-6782-3p, hsa-miR-6792-3p, hsa-miR-6795-3p, hsa-miR-6795-5p, hsa-miR-6803-5p, hsa-miR-6807-5p, hsa-miR-6810-5p, hsa-miR-6812-5p, hsa-miR-6817-5p, hsa-miR-6819-5p, hsa-miR-6826-3p, hsa-miR-6842-5p, hsa-miR-6880-5p, hsa-miR-6885-5p, hsa-miR-6887-3p, hsa-miR-6887-5p, hsa-miR-7106-5p, hsa-miR-7110-5p, hsa-miR-7151-3p, hsa-miR-7155-5p, hsa-miR-7157-3p, hsa-miR-7702, hsa-miR-7704,
hsa-miR-8071, hsa-miR-92a-2-5p, hsa-miR-942-5p

microRNA set: vitamin D response element binding (GO:0070644)
